skn-1 (BZIP domain-containing protein;Protein skinhead-1) (part 4 of 6)
Caenorhabditis elegans, TF2DNA, genes with a predicted binding site upstream

Predicted targets, continued:
lpd-7, lpd-8, lpd-9, lpin-1, lpl-1, lpr-1, lpr-2, lpr-3, lpr-4, lpr-5, lpr-6, lpr-7, lro-1, lron-1, lron-11, lron-12, lron-13, lron-14, lron-15, lron-3, lron-4, lron-5, lron-6, lron-7, lron-9,
lrp-1, lrx-1, lsd-1, lsl-1, lsm-1, lsm-5, lsm-6, lsm-8, lst-1, lst-2, lst-4, lsy-12, lsy-13, lsy-2, lsy-22, lsy-27, ltah-1.1, ltah-1.2, ltd-1, luc-7L, luc-7L3, lurp-1, lurp-2, lurp-3, lurp-4,
lury-1, lys-1, lys-10, lys-2, lys-4, lys-5, lys-6, lys-8, lys-9, lyst-1, M01A12.4, M01A8.1, M01B12.4, M01B2.10, M01B2.12, M01B2.13, M01B2.8, M01D7.1, M01E11.1, M01E5.1, M01E5.2, M01E5.3, M01E5.4, M01F1.8, M01F1.9,
M01G12.10, M01G12.14, M01G12.5, M01G12.6, M01G12.7, M01G12.9, M01G4.1, M01G5.1, M01H9.2, M01H9.4, M01H9.5, M02A10.1, M02B1.3, M02B1.4, M02B7.2, M02B7.7, M02D8.2, M02D8.5, M02D8.7, M02E1.1, M02F4.2, M02F4.3, M02G9.4, M02H5.8, M03A1.3,
M03A1.8, M03A8.3, M03B6.1, M03B6.3, M03B6.4, M03B6.5, M03C11.3, M03D4.4, M03E7.1, M03E7.2, M03F4.4, M03F4.6, M03F8.5, M03F8.6, M03F8.7, M04B2.4, M04B2.7, M04C3.1, M04C3.2, M04C3.5, M04C7.3, M04C9.1, M04C9.2, M04C9.3, M04C9.4,
M04D5.1, M04D5.3, M04D5.4, M04D8.4, M04D8.5, M04D8.7, M04D8.8, M04F3.2, M04F3.4, M04F3.5, M04G7.1, M04G7.2, M05B5.1, M05B5.3, M05B5.7, M05D6.1, M05D6.2, M05D6.3, M05D6.8, M05D6.9, M106.2, M106.7, M106.8, M110.10, M110.3,
M110.8, M110.9, M116.1, M116.2, M116.5, M117.1, M117.3, M142.5, M142.8, M151.1, M151.2, M151.3, M151.7, M151.9, M153.3, M153.5, M162.15, M162.5, M162.7, M163.1, M163.11, M163.5, M163.6, M163.7, M163.8,
M176.11, M176.4, M176.5, M18.3, M18.6, M195.2, M195.4, M199.134, M199.2, M199.7, M199.8, M199.9, M28.10, M28.2, M28.4, M28.8, M28.9, M57.1, M57.2, M57.3, M6.11, M6.4, M60.6, M60.7, M7.12,
M7.8, M70.1, M70.2, M70.3, M70.5, M79.2, M88.3, mab-10, mab-21, mab-3, mab-5, mab-7, mac-1, maco-1, madd-2, madd-3, madf-1, madf-10, madf-11, madf-3, madf-4, madf-5, maea-1, mag-1, mage-1,
magi-1, magu-1, magu-2, magu-3, magu-4, mai-2, mak-2, mals-1, malt-1, mam-1, mam-2, mam-3, mam-4, mam-6, mam-7, mam-8, manf-1, mans-1, mans-2, mans-3, mans-4, maoc-1, map-1, map-2, maph-1.1,
maph-1.2, maph-1.3, maph-9, mapk-15, marb-1, marc-1, marc-4, marc-5, marc-6, marg-1, mars-1, mask-1, mat-1, mat-3, math-1, math-10, math-11, math-13, math-14, math-15, math-16, math-17, math-18, math-19, math-2,
math-21, math-22, math-23, math-25, math-26, math-27, math-29, math-3, math-30, math-31, math-32, math-33, math-34, math-35, math-37, math-38, math-39, math-4, math-40, math-41, math-42, math-43, math-44, math-46, math-47,
math-49, math-5, math-50, math-6, math-8, math-9, mau-2, max-1, max-2, mbd-2, mbf-1, mbk-1, mbk-2, mbl-1, mboa-1, mboa-2, mboa-3, mboa-4, mboa-5, mboa-6, mbtr-1, mbug-1, mca-1, mca-2, mca-3,
mcat-1, mcd-1, mce-1, mcm-10, mcm-2, mcm-3AP, mcm-5, mcm-6, mcm-7, mcp-1, mcrs-1, mct-1, mct-2, mct-3, mct-4, mct-5, mct-6, mctp-1, mcu-1, mdf-1, mdf-2, mdh-2, mdss-1, mdt-1.2, mdt-10,
mdt-11, mdt-15, mdt-18, mdt-19, mdt-20, mdt-21, mdt-26, mdt-27, mdt-28, mdt-29, mdt-30, mdt-31, mdt-4, mdt-6, mdt-8, mdt-9, mec-1, mec-10, mec-14, mec-17, mec-19, mec-2, mec-3, mec-4, mec-5,
mec-6, mec-7, mec-8, mec-9, mecr-1, mecr-2, med-1, med-2, mef-2, meg-2, meg-4, mei-1, mei-2, mek-1, mek-2, mekk-3, mel-11, mel-26, mel-28, mel-32, mel-46, melo-1, melo-2, memb-1, memb-2,
memi-1, memi-2, memi-3, memo-1, men-1, mep-1, mes-1, mes-2, mes-3, mes-6, mesp-1, met-1, met-2, metl-13, metl-17, metl-18, metl-2, metl-5, metl-6, metr-1, mett-10, mev-1, mex-1, mex-3, mex-5,
mex-6, mfap-1, mfb-1, mff-1, mff-2, mfsc-1, mfsd-10, mfsd-11, mfsd-12, mfsd-13.1, mfsd-13.2, mfsd-6, mfsd-8.1, mfsd-8.2, mfsd-8.3, mfsd-8.5, mgl-3, mgrn-1, mib-1, mics-1, micu-1, micu-3, mif-1, mif-2, mif-3,
mif-4, mig-1, mig-10, mig-13, mig-15, mig-18, mig-2, mig-21, mig-22, mig-23, mig-32, mig-39, mig-6, miga-1, mihp-1, mip-1, mip-2, mir-8199, miro-1, miro-2, mis-12, misc-1, miz-1, mkk-4, mks-1,
mks-2, mks-3, mks-5, mksr-2, mlc-3, mlc-5, mlc-6, mlc-7, mlcd-1, mlck-1, mlh-1, mlk-1, mls-1, mls-2, mlst-8, mlt-10, mlt-11, mlt-4, mlt-7, mltn-1, mltn-10, mltn-12, mltn-2, mltn-3, mltn-5,
mltn-6, mltn-7, mltn-8, mltn-9, mma-1, mmaa-1, mmad-1, mmcm-1, mml-1, mms-19, mnat-1, mnk-1, mnm-2, mnp-1, mnr-1, moa-2, moag-4, mob-1, mob-2, mob-3, moc-2, moc-5, moc-6, mocs-1, mod-1,
mod-5, moe-3, mog-1, mog-2, mog-3, mog-4, mog-5, mog-7, molo-1, mom-1, mom-2, mom-4, mom-5, mon-2, mop-25.1, mop-25.2, morc-1, mpc-1, mpc-2, mpdu-1, mpk-1, mpk-2, mppb-1, mppe-1, mps-1,
mps-2, mps-3, mps-4, mpst-1, mpst-2, mpst-3, mpst-4, mpst-5, mpst-6, mpst-7, mpz-3, mpz-4, mpz-5, mpz-6, mrck-1, mre-11, mrp-1, mrp-2, mrp-3, mrp-4, mrp-5, mrp-7, mrp-8, mrpl-11, mrpl-12,
mrpl-13, mrpl-15, mrpl-16, mrpl-17, mrpl-18, mrpl-19, mrpl-2, mrpl-20, mrpl-21, mrpl-22, mrpl-23, mrpl-28, mrpl-30, mrpl-32, mrpl-34, mrpl-36, mrpl-37, mrpl-38, mrpl-39, mrpl-40, mrpl-41, mrpl-44, mrpl-45, mrpl-46, mrpl-48,
mrpl-49, mrpl-50, mrpl-51, mrpl-53, mrpl-54, mrpl-55, mrpl-58, mrpl-9, mrps-10, mrps-11, mrps-12, mrps-14, mrps-15, mrps-16, mrps-17, mrps-18.C, mrps-18A, mrps-18B, mrps-18C, mrps-2, mrps-22, mrps-24, mrps-25, mrps-27, mrps-28,
mrps-30, mrps-31, mrps-33, mrps-34, mrps-35, mrps-5, mrps-6, mrps-7, mrps-9, mrrf-1, mrt-1, mrt-2, msa-1, msd-1, msd-2, msd-3, msd-4, msh-2, msh-4, msh-5, msh-6, msi-1, msp-10, msp-113, msp-142,
msp-152, msp-19, msp-3, msp-31, msp-32, msp-33, msp-36, msp-38, msp-40, msp-49, msp-50, msp-51, msp-53, msp-55, msp-56, msp-57, msp-59, msp-63, msp-64, msp-65, msp-74, msp-76, msp-77, msp-78, msp-79,
msp-81, mspn-1, msra-1, msrp-1, msrp-3, msrp-4, msrp-5, msrp-6, msrp-7, mstr-1, mtch-1, mtcl-1, mtcu-1, mtcu-2, mtd-1, mter-4, mtg-1, mth-1, mthf-1, mtk-1, mtl-2, mtm-1, mtm-10, mtm-3, mtm-5,
mtm-6, mtm-9, mtp-18, mtpn-1, mtq-2, mtr-4, mtre-1, mtrf-1L, mttu-1, mtx-2, mua-3, mul-1, mup-2, mup-4, mus-101, mus-81, mut-14, mut-15, mut-16, mut-7, mutd-1, mvb-12, mxl-1, mxl-2, mxl-3,
mxt-1, myo-1, myo-2, myo-3, myo-5, myo-6, myrf-2, mys-1, mys-4, nab-1, nabp-1, nac-1, nac-2, nadk-1, nadk-2, nanp-1, nap-1, nape-1, nape-2, nars-2, nas-1, nas-10, nas-12, nas-13, nas-14,
nas-15, nas-16, nas-17, nas-18, nas-19, nas-2, nas-20, nas-21, nas-22, nas-23, nas-24, nas-27, nas-28, nas-29, nas-3, nas-31, nas-33, nas-36, nas-38, nas-39, nas-4, nas-5, nas-7, nas-8, nas-9,
nasp-1, nasp-2, natb-1, natc-1, natc-2, natc-3, nath-10, nbet-1, nbs-1, nca-2, ncam-1, ncap-1, nccd-1, nceh-1, ncr-1, ncr-2, ncs-1, ncs-2, ncs-3, ncs-4, ncs-5, ncs-6, ncs-7, ncx-1, ncx-2,
ncx-3, ncx-4, ncx-5, ncx-6, ncx-7, ncx-8, ncx-9, ndab-1, ndab-2, ndc-80, ndk-1, ndnf-1, ndrr-1, ndrr-2, ndua-12, ndua-2, ndua-5, ndua-7, ndua-8, ndub-10, ndub-11, ndub-3, ndub-5, ndub-6, ndub-7,
ndub-8, nduc-2, nduf-2.2, nduf-6, nduf-7, nduf-9, ndus-8, nduv-2, nduv-3, ndx-1, ndx-2, ndx-3, ndx-6, ndx-7, ndx-9, ned-8, nefr-1, neg-1, nekl-2, nekl-4, nemp-1, nemt-1, nep-10, nep-11, nep-13,
nep-14, nep-16, nep-17, nep-18, nep-19, nep-20, nep-21, nep-24, nep-25, nep-26, nep-3, nep-4, nep-5, nep-6, nep-7, nep-8, nepr-1, neto-1, nex-1, nex-2, nex-3, nex-4, nfi-1, nfki-1, nfm-1,
nfs-1, nfx-1, nfya-1, nfya-2, nfyb-1, nfyc-1, ngat-1, ngn-1, ngp-1, nhj-1, nhl-2, nhr-1, nhr-10, nhr-101, nhr-103, nhr-104, nhr-105, nhr-106, nhr-107, nhr-108, nhr-109, nhr-11, nhr-111, nhr-113, nhr-114,
nhr-115, nhr-119, nhr-120, nhr-122, nhr-124, nhr-125, nhr-127, nhr-129, nhr-13, nhr-131, nhr-134, nhr-135, nhr-136, nhr-137, nhr-138, nhr-14, nhr-140, nhr-141, nhr-145, nhr-147, nhr-148, nhr-149, nhr-15, nhr-150, nhr-152,
nhr-155, nhr-156, nhr-158, nhr-159, nhr-16, nhr-161, nhr-162, nhr-163, nhr-164, nhr-165, nhr-166, nhr-167, nhr-169, nhr-17, nhr-170, nhr-172, nhr-173, nhr-174, nhr-175, nhr-176, nhr-177, nhr-178, nhr-181, nhr-182, nhr-183,
nhr-187, nhr-188, nhr-19, nhr-192, nhr-193, nhr-195, nhr-196, nhr-199, nhr-2, nhr-20, nhr-201, nhr-202, nhr-203, nhr-204, nhr-205, nhr-206, nhr-207, nhr-208, nhr-209, nhr-21, nhr-210, nhr-211, nhr-212, nhr-214, nhr-215,
nhr-217, nhr-219, nhr-221, nhr-222, nhr-223, nhr-226, nhr-227, nhr-228, nhr-229, nhr-23, nhr-230, nhr-231, nhr-232, nhr-233, nhr-234, nhr-235, nhr-238, nhr-241, nhr-242, nhr-243, nhr-244, nhr-245, nhr-246, nhr-247, nhr-248,
nhr-249, nhr-25, nhr-250, nhr-252, nhr-253, nhr-254, nhr-255, nhr-256, nhr-257, nhr-258, nhr-259, nhr-26, nhr-260, nhr-261, nhr-262, nhr-263, nhr-264, nhr-265, nhr-266, nhr-267, nhr-268, nhr-269, nhr-270, nhr-272, nhr-273,
nhr-274, nhr-275, nhr-276, nhr-278, nhr-280, nhr-281, nhr-282, nhr-283, nhr-285, nhr-286, nhr-287, nhr-290, nhr-291, nhr-3, nhr-30, nhr-31, nhr-32, nhr-34, nhr-35, nhr-37, nhr-38, nhr-39, nhr-4, nhr-40, nhr-41,
nhr-42, nhr-43, nhr-45, nhr-47, nhr-48, nhr-49, nhr-5, nhr-50, nhr-51, nhr-52, nhr-53, nhr-55, nhr-56, nhr-57, nhr-58, nhr-6, nhr-61, nhr-62, nhr-64, nhr-65, nhr-67, nhr-68, nhr-7, nhr-70, nhr-71,
nhr-72, nhr-73, nhr-75, nhr-76, nhr-77, nhr-78, nhr-80, nhr-82, nhr-83, nhr-85, nhr-86, nhr-87, nhr-88, nhr-89, nhr-9, nhr-90, nhr-91, nhr-92, nhr-94, nhr-95, nhr-96, nhr-98, nhr-99, nhx-1, nhx-2,
nhx-3, nhx-4, nhx-5, nhx-9, nid-1, nifk-1, nimk-1, nipa-1, nipi-3, nish-1, nit-1, nkat-1, nkat-3, nkb-1, nkb-2, nkb-3, nkcc-1, nlf-1, nlg-1, nlp-1, nlp-10, nlp-101, nlp-11, nlp-119, nlp-12,
nlp-13, nlp-14, nlp-15, nlp-16, nlp-18, nlp-19, nlp-20, nlp-22, nlp-24, nlp-25, nlp-26, nlp-27, nlp-28, nlp-29, nlp-30, nlp-31, nlp-32, nlp-33, nlp-34, nlp-35, nlp-36, nlp-39, nlp-40, nlp-41, nlp-43,
nlp-45, nlp-46, nlp-47, nlp-48, nlp-49, nlp-5, nlp-50, nlp-51, nlp-52, nlp-53, nlp-55, nlp-57, nlp-58, nlp-59, nlp-6, nlp-60, nlp-61, nlp-62, nlp-64, nlp-66, nlp-67, nlp-68, nlp-7, nlp-70, nlp-71,
nlp-76, nlp-78, nlp-79, nlp-82, nlp-88, nlp-89, nlp-9, nlp-90, nlp-91, nlp-99, nlt-1, nmad-1, nmat-1, nmat-2, nmgp-1, nmr-1, nmr-2, nmt-1, nmtn-1, nmur-1, nmur-2, nmur-3, nmy-1, nmy-2, nmy-3,
nnt-1, noa-1, noah-1, nob-1, nobh-1, noca-2, nog-1, nol-14, nol-16, nol-53, nol-56, nol-58, nol-6, nol-9, nola-3, nonu-1, nop-1, nos-1, nos-2, nos-3, nosr-1, nova-1, npax-1, npax-2, npax-3,
npax-4, nphp-2, nphp-4, npl-4.1, npl-4.2, npp-1, npp-10, npp-11, npp-12, npp-13, npp-14, npp-15, npp-18, npp-19, npp-20, npp-21, npp-22, npp-23, npp-24, npp-25, npp-3, npp-4, npp-5, npp-6, npp-7,
npp-8, npp-9, npr-1, npr-11, npr-13, npr-14, npr-15, npr-16, npr-19, npr-2, npr-20, npr-21, npr-22, npr-23, npr-24, npr-25, npr-27, npr-29, npr-3, npr-30, npr-31, npr-32, npr-33, npr-36, npr-37,
npr-38, npr-39, npr-40, npr-41, npr-42, npr-43, npr-45, npr-5, npr-6, npr-7, npr-8, npr-9, nprl-2, nprl-3, nra-2, nra-4, nrd-1, nrde-3, nrde-4, nrf-5, nrf-6, nrfl-1, nrsn-1, nrx-1, nse-1,
nse-4, nsf-1, nspa-1, nspa-2, nspa-3, nspa-4, nspa-5, nspa-6, nspa-7, nspa-8, nspb-1, nspb-10, nspb-11, nspb-12, nspb-2, nspb-3, nspb-4, nspb-5, nspb-6, nspb-7, nspd-2, nspd-3, nspd-4, nspd-5, nspd-6,
nspd-8, nspd-9, nspe-3, nspe-4, nspe-5, nspe-6, nspe-7, nspe-8, nspf-1, nspf-2, nspf-3, nspg-1, nspg-10, nspg-13, nspg-14, nspg-3, nspg-4, nspg-6, nspg-7.1, nspg-7.2, nsph-1.1, nsph-1.2, nsph-2, nsph-3.2, nsph-4.1,
nsph-4.2, nssp-1, nssp-11, nssp-12, nssp-14, nssp-15, nssp-16, nssp-17, nssp-19, nssp-20, nssp-21, nssp-22, nssp-24, nssp-25, nssp-3, nssp-30, nssp-33, nssp-34, nssp-36, nssp-38, nssp-39, nssp-4, nssp-40, nssp-41, nssp-42,
nssp-43, nssp-45, nssp-46, nssp-48, nssp-49, nssp-5, nssp-50, nssp-52, nssp-53, nssp-55, nssp-56, nssp-57, nssp-58, nssp-59, nssp-6, nssp-60, nssp-61, nssp-63, nssp-64, nssp-65, nssp-66, nssp-67, nssp-68, nssp-7, nssp-70,
nssp-74, nssp-75, nssp-76, nssp-77, nssp-78, nssp-8, nssp-80, nssp-81, nssp-82, nssp-83, nssp-84, nssp-85, nssp-87, nssp-88, nssp-89, nssp-91, nst-1, nstp-1, nstp-10, nstp-2, nstp-3, nstp-4, nstp-5, nstp-6, nstp-7,
nstp-8, nstp-9, nsun-2, nsun-4, nsun-5, nsy-4, nsy-7, nta-1, nte-1, nte-2, ntfc-1, nth-1, ntl-11, ntl-2.1, ntl-2.2, ntl-3, ntl-4, ntl-9, ntp-1, ntr-1, ntr-2, nuaf-3, nuaf-6, nuaf-7, nubp-1,
nuc-1, nucb-1, nucl-1, nud-1, nud-2, num-1, numr-1, numr-2, nuo-1, nuo-2, nuo-3, nuo-6, nurf-1, nxf-2, nxnr-1, nxt-1, nyn-1, nyn-3, oac-1, oac-10, oac-11, oac-13, oac-14, oac-17, oac-19,
oac-20, oac-22, oac-23, oac-24, oac-26, oac-27, oac-29, oac-3, oac-32, oac-35, oac-38, oac-39, oac-4, oac-40, oac-41, oac-42, oac-43, oac-44, oac-45, oac-46, oac-48, oac-49, oac-5, oac-50, oac-51,
oac-52, oac-53, oac-54, oac-55, oac-56, oac-58, oac-59, oac-60, oac-7, oac-8, oac-9, oat-1, obr-2, obr-3, obr-4, ocam-1, ocr-1, ocr-2, ocr-3, oct-1, oct-2, octr-1, odc-1, odd-1, odd-2,
odr-1, odr-10, odr-2, odr-4, odr-7, odr-8, oef-1, oga-1, ogdh-1, ogdh-2, ogr-2, oig-1, oig-3, oig-4, oig-5, ola-1, old-1, old-2, olrn-1, oma-1, oma-2, ooc-3, ooc-5, oops-1, ops-1,
ora-1, orai-1, orc-1, orc-2, orc-3, osg-1, osgn-1, osm-1, osm-10, osm-11, osm-12, osm-3, osm-5, osm-6, osm-7, osm-8, osp-1, osr-1, ost-1, osta-1, osta-2, osta-3, ostb-1, ostd-1, ostf-4,
otpl-1, otpl-2, otpl-3, otpl-4, otpl-5, otpl-6, otpl-8, otub-2, otub-3, otub-4, oxa-1, oxi-1, oxy-4, paa-1, pab-2, pabp-2, pac-1, pacl-1, pacs-1, pad-1, pad-2, paf-1, paf-2, pafo-1, pag-3,
pah-1, paic-1, pak-1, pak-2, pal-1, pals-1, pals-10, pals-11, pals-13, pals-14, pals-15, pals-16, pals-19, pals-2, pals-20, pals-22, pals-24, pals-25, pals-28, pals-3, pals-31, pals-32, pals-33, pals-34, pals-36,
pals-37, pals-39, pals-4, pals-40, pals-6, pals-7, pals-8, pals-9, pam-1, paml-1, paml-2, pamn-1, pan-1, pana-1, panl-3, pap-1, pap-3, papl-1, paqr-1, paqr-2, paqr-3, par-1, par-2, par-3, par-4,
par-5, par-6, parg-1, parg-2, parn-1, parp-1, parp-2, pars-1, pars-2, pas-1, pas-3, pas-4, pas-5, pas-7, pash-1, pat-12, pat-3, pat-9, patr-1, pax-1, pax-2, pax-3, paxt-1, pbo-1, pbo-4,
pbo-5, pbrm-1, pbs-1, pbs-2, pbs-4, pbs-6, pbs-7, pcbd-1, pcca-1, pccb-1, pcdr-1, pcf-11, pck-1, pck-2, pcmd-1, pcp-1, pcp-2, pcp-3, pcp-4, pcp-5, pcrg-1, pcs-1, pct-1, pcyt-2.1, pcyt-2.2,
PDB1.1, pdcd-2, pde-1, pde-12, pde-2, pde-3, pde-4, pde-6, pdf-1, pdf-2, pdfr-1, pdha-1, pdi-1, pdi-2, pdi-3, pdk-1, pdl-1, pdpr-1, pdr-1, pdtf-1, pdxk-1, pdzd-8, peb-1, pef-1, pei-1,
pek-1, peli-1, pen-2, penr-1, pept-1, pept-2, pept-3, perm-1, perm-2, perm-3, perm-4, pes-1, pes-10, pes-23, pes-4, pes-5, pes-7, pes-8, pezo-1, pfas-1, pfd-1, pfd-2, pfd-3, pfd-4, pfd-5,
pfd-6, pfk-1.1, pfk-1.2, pfkb-1.2, pfn-1, pfn-2, pfn-3, pfs-2, pfut-1, pgal-1, pgam-5, pgap-1, pgap-2, pges-2, pgk-1, pgl-1, pgl-2, pgl-3, pgm-1, pgm-2, pgm-3, pgp-10, pgp-12, pgp-13, pgp-3,
pgp-4, pgp-5, pgp-6, pgp-7, pgp-8, pgp-9, pgph-1, pgph-2, pgph-3, pgrn-1, pha-1, pha-4, phac-1, phat-1, phat-2, phat-3, phat-4, phat-5, phat-7, phb-1, phb-2, phdh-1, phf-14, phf-15, phf-31,
phf-32, phf-33, phf-34, phf-5, phg-1, phip-1, phka-1, phkb-1, phkg-1, phlp-2, pho-1, pho-10, pho-11, pho-12, pho-13, pho-14, pho-4, pho-5, pho-6, pho-7, pho-8, pho-9, php-3, phy-2, phy-3,
phyh-1, picc-1, picd-1, pid-1, pid-2, pid-3, pid-4, pid-5, pie-1, pif-1, pifk-1A, pifk-1B, pig-1, pigc-1, pigg-1, pigk-1, pigm-1, pigo-1, pigq-1, pigs-1, pigt-1, pigu-1, pigv-1, pigw-1, pigx-1,
piit-1, pik-1, piki-1, pin-2, pink-1, pinn-1, pinn-4, pipp-4P, pir-1, pir-2, pis-1, pisy-1, pitp-1, pitr-1, pitr-2, pitr-3, pitr-4, pitr-5, pitr-6, pix-1, pkal-1, pkc-1, pkc-2, pkc-3, pkg-2,
pkn-1, pks-1, plag-15, plc-1, plc-2, plc-3, plc-4, pld-1, plg-1, plk-2, plk-3, pll-1, plp-1, plpp-1.1, plpp-1.2, plpp-1.3, plr-1, plrg-1, plst-1, plx-1, plx-2, pmk-1, pmk-2, pmk-3, pmlr-1,
pmp-1, pmp-2, pmp-3, pmpl-1, pmr-1, pms-2, pmt-1, pmt-2, pnc-2, png-1, pnk-1, pnk-4, pnn-1, pnp-1, pod-2, pola-1, pold-1, pold-2, pole-1, pole-2, pole-3, pole-4, polg-1, polh-1, polk-1,
polq-1, poml-1, poml-2, poml-3, poml-4, pop-1, popl-4, popl-5, popl-7, pos-1, pot-1, pot-2, pot-3, ppat-1, ppfr-1, ppgn-1, pph-1, pph-5, pph-6, ppk-1, ppk-2, ppk-3, ppm-1.A, ppm-1.D, ppm-1.G,
ppm-1.H, ppm-2, pps-1, ppt-1, pptr-2, ppw-1, pqbp-1.1, pqe-1, pqm-1, pqn-10, pqn-11, pqn-16, pqn-18, pqn-2, pqn-20, pqn-21, pqn-22, pqn-24, pqn-25, pqn-26, pqn-27, pqn-29, pqn-31, pqn-36, pqn-37,
pqn-39, pqn-41, pqn-42, pqn-48, pqn-51, pqn-52, pqn-53, pqn-54, pqn-57, pqn-59, pqn-63, pqn-65, pqn-68, pqn-71, pqn-72, pqn-73, pqn-76, pqn-78, pqn-79, pqn-8, pqn-80, pqn-82, pqn-83, pqn-87, pqn-88,
pqn-89, pqn-91, pqn-92, pqn-96, praf-3, prcc-1, prde-1, prdh-1, prdm-14, prdx-2, prdx-3, prdx-6, prel-1, prg-1, prg-2, prhg-1, pri-1, pri-2, prk-1, prk-2, prkl-1, prmn-1, prmt-1, prmt-4, prmt-5,
prmt-6, prmt-7, prmt-9, pro-1, pro-2, pro-3, prom-1, pros-1, prp-17, prp-18, prp-3, prp-31, prp-38, prp-39, prp-4, prp-40, prp-6, prp-8, prp-9, prpf-4, prps-1, prx-1, prx-10, prx-11, prx-12,
prx-13, prx-14, prx-2, prx-3, prx-5, prx-6, psa-3, psf-1, psf-3, psme-3, psme-4, psr-1, pssy-1, pssy-2, pst-1, pst-2, pstk-1, ptb-1, ptc-1, ptc-2, ptc-3, ptd-2, ptl-1, ptp-1, ptp-3,
ptp-4A2, ptp-5.1, ptp-5.2, ptp-5.3, ptpn-22, ptps-1, ptr-1, ptr-10, ptr-12, ptr-13, ptr-14, ptr-16, ptr-18, ptr-19, ptr-2, ptr-20, ptr-21, ptr-22, ptr-23, ptr-24, ptr-25, ptr-3, ptr-6, ptr-8, ptr-9,
ptrg-1, ptrn-1, pud-1.1, pud-1.2, pud-2.1, pud-2.2, pudl-2, puf-11, puf-12, puf-4, puf-5, puf-7, puf-9, pugs-1, pugs-10, pugs-11, pugs-2, pugs-4, pugs-5, pugs-6, pugs-7, pugs-8, pugs-9, pup-2, pup-3,
pvf-1, pwp-1, pxd-1, pxl-1, pxmp-4, pxn-1, pxn-2, pyc-1, pycr-1, pycr-4, pygl-1, pygo-1, pyk-1, pyp-1, pyr-1, pyt-1, pzls-1, qars-1, qdpr-1, qns-1, qua-1, qui-1, R01B10.2, R01B10.3, R01E6.5,
R01H10.4, R01H2.2, R01H2.4, R01H2.7, R01H2.8, R02C2.7, R02D3.8, R02D5.1, R02D5.3, R02D5.6, R02D5.8, R02D5.9, R02E12.4, R02E12.5, R02E4.1, R02E4.2, R02E4.3, R02F11.1, R02F11.10, R02F11.2, R02F11.3, R02F11.9, R02F2.1, R02F2.4, R02F2.5,
R02F2.6, R02F2.7, R02F2.8, R03A10.5, R03C1.1, R03E9.2, R03G5.6, R03G8.1, R03G8.3, R03G8.6, R03H10.1, R03H10.4, R03H10.6, R03H10.7, R04A9.1, R04A9.3, R04A9.6, R04A9.7, R04A9.9, R04B3.1, R04B3.2, R04B3.3, R04B5.1, R04B5.5, R04B5.6,
R04B5.7, R04D3.2, R04D3.3, R04D3.4, R04E5.7, R04E5.8, R04F11.2, R04F11.3, R04F11.5, R05A10.1, R05A10.2, R05A10.3, R05A10.4, R05A10.5, R05A10.7, R05C11.4, R05D11.9, R05D3.3, R05D3.5, R05D3.6, R05D3.8, R05D7.1, R05D7.2, R05D8.11, R05F9.7,
R05F9.9, R05G6.1, R05G6.10, R05G6.11, R05G6.12, R05G6.4, R05G6.5, R05G6.9, R05G9.1, R05G9.3, R05G9.5, R05H10.1, R05H10.3, R05H11.1, R05H11.2, R05H5.3, R05H5.7, R06A10.1, R06A10.3, R06A10.4, R06A10.5, R06B10.1, R06B10.2, R06B10.7, R06B9.5,
R06C1.4, R06C1.6, R06C7.2, R06C7.6, R06F6.12, R07A4.3, R07B1.11, R07B1.13, R07B1.5, R07B1.6, R07B1.7, R07B1.9, R07B7.10, R07B7.2, R07B7.6, R07B7.8, R07B7.9, R07C12.1, R07C12.2, R07C12.3, R07C12.4, R07C3.13, R07C3.3, R07D5.2, R07E3.1,
R07E3.4, R07E3.6, R07E3.7, R07E5.11, R07E5.17, R07E5.4, R07E5.5, R07E5.6, R07E5.7, R07G3.7, R07G3.8, R07H5.11, R07H5.9, R08A2.1, R08A2.2, R08A2.5, R08A2.7, R08A2.9, R08B4.3, R08C7.1, R08C7.11, R08C7.5, R08C7.8, R08D7.4, R08D7.5,
R08D7.7, R08E3.2, R08E3.3, R08E5.1, R08E5.4, R08F11.1, R08F11.4, R08F11.7, R08H2.10, R09A1.3, R09A8.1, R09A8.2, R09A8.5, R09A8.9, R09B5.11, R09D1.12, R09D1.13, R09D1.14, R09E10.1, R09E10.10, R09E10.13, R09E10.2, R09E10.5, R09E10.6, R09E10.8,
R09E12.9, R09F10.1, R09F10.3, R09H10.1, R09H10.2, R09H10.3, R09H10.5, R09H10.6, R09H10.7, R09H3.2, R102.10, R102.11, R102.3, R102.4, R102.6, R102.8, R105.1, R106.1, R106.5, R107.2, R107.9, R10A10.1, R10D12.1, R10D12.10, R10D12.13,
R10D12.15, R10D12.8, R10E11.5, R10E11.6, R10E11.9, R10E4.1, R10E4.11, R10E4.6, R10E4.7, R10E8.1, R10E8.2, R10E8.5, R10E8.8, R10E9.3, R10F2.4, R10F2.5, R10F2.6, R10H1.1, R10H10.3, R10H10.4, R11.3, R11.4, R119.1, R119.3, R11A5.3,
R11A5.6, R11A8.1, R11D1.1, R11D1.13, R11D1.2, R11D1.3, R11D1.4, R11E3.1, R11F4.1, R11F4.2, R11F4.3, R11G1.1, R11G1.2, R11G1.7, R11G10.3, R11G10.4, R11G11.3, R11H6.2, R11H6.4, R12A1.3, R12B2.2, R12B2.6, R12B2.7, R12C12.10, R12C12.4,
R12C12.5, R12C12.6, R12C12.7, R12C12.8, R12E2.13, R12E2.14, R12E2.15, R12E2.6, R12E2.7, R12E2.8, R12G8.1, R12H7.4, R13A1.10, R13A1.3, R13A5.15, R13A5.7, R13D11.1, R13D11.10, R13D11.11, R13D11.3, R13D11.4, R13D7.2, R13H4.2, R13H4.5, R13H4.6,
R13H7.2, R13H9.6, R144.12, R144.13, R144.19, R144.3, R144.6, R148.3, R148.5, R148.7, R151.1, R151.4, R155.3, R155.4, R160.2, R160.3, R160.4, R160.5, R160.6, R166.2, R166.3, R186.3, R186.8, R193.1, R193.2,
R193.3, R31.2, R52.4, R52.6, R53.4, R53.8, R74.2, R74.7, R74.8, rab-10, rab-11.1, rab-18, rab-19, rab-28, rab-3, rab-30, rab-33, rab-35, rab-39, rab-5, rab-6.1, rab-6.2, rabi-1, rabn-5, rabr-1,
rabr-2, rabr-3, rabr-4, rabs-5, rabx-5, rac-2, rack-1, rad-50, rad-54.B, rad-54.L2, rad-8, rae-1, raga-1, ragc-1, ral-1, ram-5, ran-2, ran-3, ran-5, rap-2, rap-3, rars-1, rars-2, ras-1, ras-2,
rba-1, rbbp-5, rbc-1, rbc-2, rbd-1, rbf-1, rbg-1, rbg-2, rbg-3, rbm-12, rbm-17, rbm-22, rbm-25, rbm-26, rbm-28, rbm-3.2, rbm-34, rbm-39, rbm-42, rbm-5, rbm-7, rbmx-2, rbr-2, rbx-1, rcan-1,
rcd-1, rcor-1, rcq-5, rde-1, rde-10, rde-11, rde-12, rde-2, rde-3, rde-4, rde-8, rdl-1, rdy-2, rec-1, ref-2, rege-1, rei-1, rei-2, rep-1, repo-1, reps-1, rer-1, ret-1, rev-3, rexd-1,
rfc-1, rfc-2, rfc-3, rfc-4, rfgp-1, rfgp-2, rfip-1, rfip-2, rfk-1, rfl-1, rfp-1, rft-1, rft-2, rfth-1, rga-1, rga-2, rga-3, rga-4, rga-5, rga-6, rga-9, rgba-1, rgef-1, rgl-1, rgr-1,
rgs-10, rgs-11, rgs-2, rgs-3, rgs-4, rgs-6, rgs-7, rgs-8.1, rgs-8.2, rgs-9, rha-1, rha-2, rheb-1, rhgf-3, rho-1, rhr-1, rhy-1, rib-1, rib-2, ribo-1, ric-19, ric-3, ric-4, ric-7, ric-8,
rict-1, rif-1.1, rif-1.2, rig-1, rig-3, rig-4, rig-5, rike-1, ril-1, ril-2, rilp-1, rin-1, riok-1, riok-2, rip-1, rips-1, rlbp-1, rle-1, rmd-1, rmd-2, rmd-5, rme-1, rme-4, rme-6, rme-8,
rmh-1, rmif-2, rml-3, rnf-1, rnf-113, rnf-121, rnf-126, rnf-145, rnf-5, rnh-1.1, rnh-1.2, rnh-1.3, rnh-2, rnp-1, rnp-2, rnp-3, rnp-4, rnp-6, rnp-7, rnp-8, rnp-9, rnr-1, rnst-2, rnt-1, rod-1,
rog-1, rol-1, rol-3, rol-6, rol-8, rom-1, rom-2, rom-3, rom-4, rom-5, rotr-1, row-1, rpa-1, rpa-2, rpa-3, rpa-4, rpac-19, rpap-2, rpap-3, rpb-10, rpb-11, rpb-12, rpb-2, rpb-3, rpb-5,
rpb-6, rpb-7, rpb-8, rpb-9, rpc-1, rpc-11, rpc-2, rpc-25, rpi-1, rpi-2, rpia-1, rpl-10a, rpl-10L, rpl-11.1, rpl-11.2, rpl-12, rpl-13A, rpl-14, rpl-15, rpl-17, rpl-21, rpl-22, rpl-23, rpl-23A.1, rpl-27,
rpl-27A, rpl-28, rpl-29, rpl-3, rpl-30, rpl-31, rpl-32, rpl-34, rpl-35, rpl-35A, rpl-36, rpl-36A, rpl-37.1, rpl-37.2, rpl-37A, rpl-38, rpl-39, rpl-4, rpl-42, rpl-5, rpl-6, rpl-8, rpl-9, rplp-0, rplp-1,
rplp-2.1, rplp-2.2, rpm-1, rpms-1, rpn-1, rpn-10, rpn-11, rpn-12, rpn-13, rpn-2, rpn-3, rpn-5, rpn-6.1, rpn-7, rpn-9, rpoa-12, rpoa-2, rpom-1, rps-11, rps-12, rps-13, rps-14, rps-15, rps-15A, rps-17,
rps-18, rps-19, rps-21, rps-24, rps-25, rps-26, rps-27, rps-27A, rps-28, rps-3, rps-3A, rps-4, rps-5, rps-6, rps-7, rps-8, rps-9, rpt-1, rpt-2, rpt-3, rpt-4, rpt-5, rpt-6, rpy-1, rrc-1,
rrf-1, rrf-2, rrf-3, rrp-1, rrp-8, rrsr-1, rsa-2, rsbp-1, rsd-2, rsd-3, rsd-6, rsf-1, rskd-1, rsl-24D1, rsp-1, rsp-2, rsp-3, rsp-4, rsp-5, rsp-7, rsp-8, rsr-1, rsr-2, rsu-1, rsy-1,
rtcb-1, rtel-1, rtfo-1, rtkn-1, rund-1, ruvb-2, sacm-1L, sacy-1, saeg-1, saeg-2, sago-1, sago-2, sahd-1, sam-10, samp-1, sams-1, sams-3, sams-4, sams-5, san-1, sand-1, sao-1, sap-140, sap-49, saps-1,
sars-1, sart-3, sas-1, sas-4, sas-5, sas-6, sas-7, sav-1, sax-1, sax-3, sax-7, sbds-1, sbp-1, sca-1, scav-3, scav-4, scav-5, scav-6, scc-1, scc-2, scc-3, scl-1, scl-10, scl-11, scl-12,
scl-13, scl-14, scl-17, scl-18, scl-2, scl-20, scl-21, scl-24, scl-25, scl-26, scl-27, scl-3, scl-5, scl-6, scl-7, scl-8, scl-9, scly-1, scp-1, scpl-1, scpl-3, scpl-4, scpr-1, scrm-2, scrm-4,
scrm-5, scrm-6, scrm-7, scrm-8, scvp-1, scyl-1, sdc-2, sde-2, sdf-9, sdha-1, sdha-2, sdhd-1, sdn-1, sds-22, sdz-1, sdz-10, sdz-12, sdz-13, sdz-14, sdz-15, sdz-16, sdz-18, sdz-19, sdz-2, sdz-20,
sdz-21, sdz-23, sdz-24, sdz-25, sdz-26, sdz-27, sdz-31, sdz-33, sdz-34, sdz-35, sdz-36, sdz-37, sdz-4, sdz-6, sdz-7, sea-1, sea-2, seb-2, seb-3, sec-10, sec-11, sec-12, sec-15, sec-20, sec-22,
sec-23, sec-24.2, sec-3, sec-5, sec-6, sec-61.B, sec-61.G, sec-62, sec-8, secs-1, sedl-1, seip-1, sek-1, sek-3, sek-4, sek-5, sek-6, sel-1, sel-10, sel-11, sel-12, sel-13, sel-15, sel-2, sel-5,
sel-8, sel-9, selt-1.1, selt-1.2, sem-4, sem-5, semi-1, semo-1, sep-1, ser-1, ser-2, ser-3, ser-4, ser-5, ser-6, ser-7, serp-1.1, serp-1.2, serr-1, sesn-1, set-1, set-10, set-11, set-12, set-13,
set-14, set-15, set-17, set-18, set-20, set-21, set-23, set-24, set-25, set-27, set-28, set-29, set-3, set-30, set-31, set-32, set-33, set-5, set-6, set-9, seu-1, sex-1, sfrp-1, sft-1, sftb-1,
sftb-2, sftb-6, sftd-3, sfxn-1.1, sfxn-1.2, sfxn-1.4, sfxn-2, sfxn-5, sgca-1, sgcb-1, sgk-1, sgo-1, sgt-1, shc-1, shc-2, shc-3, shk-1, shl-1, shpk-1, shw-1, siah-1, sid-1, sid-2, sid-3, sid-5,
simr-1, sin-3, sinh-1, sip-1, sipa-1, sir-2.2, sir-2.3, sir-2.4, ska-1, ska-3, skat-1, sknr-1, skp-1, skpo-1, skpo-2, skpo-3, skr-1, skr-10, skr-12, skr-13, skr-14, skr-15, skr-16, skr-17, skr-18
